Organism: Rattus norvegicus
Source: Gene Ontology annotations
Aspect: biological process
Evidence codes: IBA biological aspect of ancestor; IDA direct assay; IEA electronic annotation; ISO sequence orthology; ISS sequence or structural similarity

Genes annotated directly (8):
- Flcn (folliculin): involved in, ISS; IEA; ISO
- Foxm1 (forkhead box M1): involved in, ISO
- Icmt (isoprenylcysteine carboxyl methyltransferase): acts upstream of or within, ISO
- Rabl3 (RAB, member of RAS oncogene family-like 3): involved in, ISO
- Rasgrf1 (RAS protein-specific guanine nucleotide-releasing factor 1): involved in, ISO; ISS PMID:17135267
- Sh2b2 (SH2B adaptor protein 2): involved in, IDA PMID:9856458
- Syde1 (synapse defective Rho GTPase activating protein 1): acts upstream of or within, ISO | involved in, IBA
- Syde2 (synapse defective Rho GTPase homolog 2): involved in, IBA

Further genes annotated to more specific terms (50):
Stambp Lztr1 Spry3 Ppp2cb Rabgef1 Map2k1 Rasa3 Ntrk1 Trim67 Erbb2 Wnt4 Rasal2 Syngap1 Ephb2 Epo Src Spry1 Nrg1 Fgf10 Rasal1 Tnk1 Mfn2 Nup62 Hras Mapkap1
Notch1 Arpp19 Csf1 Mmd2 Ngf Picalm Rasal3 Rasgrp1 Igf1 Rasa4 Dab2ip Fbp1 Dgki Rasa2 Timp2 Spry2 Whr1 Dgkz Rasgef1a Shoc2 Kitlg Notch2 Tgfb2 Nf1 Spry4

GO term: regulation of Ras protein signal transduction
Any process that modulates the frequency, rate or extent of Ras protein signal transduction.
Identifier: GO:0046578
Parent terms: is a regulation of small GTPase mediated signal transduction
Regulates: regulates Ras protein signal transduction
Child terms with annotated genes: positive regulation of Ras protein signal transduction (23); negative regulation of Ras protein signal transduction (28)
